UGUACAG
Rattus norvegicus, miEAA, miRBase Seed family mature

microRNAs (2):
- rno-let-7g-3p
- rno-let-7a-2-3p
